# N-ARACHIDONOYLGLYCINE

Organism: Homo sapiens
Source: Harmonizome dataset DGIdb Drug Targets 2026
Set type: drug
Association: protein-drug associations by data aggregation and curation
Measurement: association by data aggregation

Biologically active derivative of anandamide (Chemical Entities of Biological Interest Ontology, CHEBI_58961)

Genes (19):
LPAR5, GPR18, TDP1, ALOX15B, KAT2A, ALOX15, RECQL, POLH, APEX1, POLB, CBX1, USP1, POLI, HPGD, POLK, KDM4E, HSD17B10, VDR, EHMT2

Link: https://dgidb.org/results?searchType=drug&searchTerms=N-ARACHIDONOYLGLYCINE
